Organism: Homo sapiens
Source: Probes & Drugs

Targets (4):
- AKT1 (AKT serine/threonine kinase 1): biochemical pActivity 9.22
- PRKACA (protein kinase cAMP-activated catalytic subunit alpha): biochemical pActivity 6.96
- PRKACB (protein kinase cAMP-activated catalytic subunit beta): biochemical pActivity 6.96
- PRKACG (protein kinase cAMP-activated catalytic subunit gamma): biochemical pActivity 6.96

Compound: PD081619
